multiple endocrine neoplasia type 1
Danio rerio, Alliance of Genome Resources disease annotations

A multiple endocrine neoplasia that has material basis in a mutation in the MEN1 tumor suppressor gene and is characterized by over active endocrine glands frequently involving tumors of the parathyroid glands, the pituitary gland, and the pancreas.

Identifier: DOID:10017
Synonyms: MEA 1; MEA I; MEN 1; MEN1; MEN1-RELATED CONDITION; MEN I
Parent terms: is a autosomal dominant disease; is a multiple endocrine neoplasia
Evidence codes: IEA electronic annotation; TAS traceable author statement

Associated genes (2):
- fgf2 (fibroblast growth factor 2): marker via orthology, IEA based on FGF2 (Hsa)
- men1 (multiple endocrine neoplasia I): implicated, TAS (zf4358) PMID:39978610 | implicated via orthology, IEA based on MEN1 (Hsa), Men1 (Mmu), Men1 (Rno), Mnn1 (Dme)
